GO term: positive regulation of lysine biosynthetic process via alpha-aminoadipate and saccharopine
Species: Saccharomyces cerevisiae S288C
Database: Gene Ontology annotations
Description: Any process that activates or increases the frequency, rate or extent of lysine biosynthetic process via alpha-aminoadipate and saccharopine.
Identifier: GO:2001196
Synonyms: positive regulation of lysine biosynthesis via aminoadipic acid and saccharopine; positive regulation of lysine biosynthetic process via aminoadipic acid and saccharopine
Parent terms: is a positive regulation of small molecule metabolic process; is a regulation of lysine biosynthetic process via aminoadipic acid; is a positive regulation of amino acid biosynthetic process
Regulates: positively regulates L-lysine biosynthetic process
Aspect: biological process
Evidence codes: IMP mutant phenotype

Genes annotated directly (1):
- LYS14 (Lys14p): involved in, IMP PMID:3123231
